Gene list: LINC00645
Species: Homo sapiens
Database: Enrichr library lncHUB lncRNA Co-Expression
Set type: genes whose expression correlates most with the named gene across public RNA-seq samples
Resource: https://amp.pharm.mssm.edu/lnchub/

Genes (100):
- PTH1R (parathyroid hormone 1 receptor)
- CLDN19 (claudin 19)
- MPC1 (mitochondrial pyruvate carrier 1)
- SALL1 (spalt like transcription factor 1)
- UMOD (uromodulin)
- SLC43A2 (solute carrier family 43 member 2)
- CRYL1 (crystallin lambda 1)
- FECH (ferrochelatase)
- STX18 (syntaxin 18)
- SMIM5 (small integral membrane protein 5)
- MFAP3L (microfibril associated protein 3 like)
- DMAC2L (distal membrane arm assembly component 2 like)
- PDE1A (phosphodiesterase 1A)
- TMEM207 (transmembrane protein 207)
- SLC12A1 (solute carrier family 12 member 1)
- KCNJ1 (potassium inwardly rectifying channel subfamily J member 1)
- CASR (calcium sensing receptor)
- ESRRB (estrogen related receptor beta)
- FAM151A (family with sequence similarity 151 member A)
- EMX1 (empty spiracles homeobox 1)
- UXS1 (UDP-glucuronate decarboxylase 1)
- SLC36A2 (solute carrier family 36 member 2)
- DNAJC11 (DnaJ heat shock protein family (Hsp40) member C11)
- ARHGAP24 (Rho GTPase activating protein 24)
- TFCP2L1 (transcription factor CP2 like 1)
- EMCN (endomucin)
- HOXD8 (homeobox D8)
- CC2D2A (coiled-coil and C2 domain containing 2A)
- ARMH4 (armadillo like helical domain containing 4)
- MCCD1 (mitochondrial coiled-coil domain 1)
- RNF212B (ring finger protein 212B)
- OGDHL (oxoglutarate dehydrogenase L)
- PAQR5 (progestin and adipoQ receptor family member 5)
- TMEM174 (transmembrane protein 174)
- ALDH6A1 (aldehyde dehydrogenase 6 family member A1)
- CLCNKB (chloride voltage-gated channel Kb)
- TMEM213 (transmembrane protein 213)
- SLC16A12 (solute carrier family 16 member 12)
- OVCH2 (ovochymase 2)
- COBLL1 (cordon-bleu WH2 repeat protein like 1)
- BSND (barttin CLCNK type accessory subunit beta)
- LRIT3 (leucine rich repeat, Ig-like and transmembrane domains 3)
- AQP2 (aquaporin 2)
- PRR35 (proline rich 35)
- ATP6V0A4 (ATPase H+ transporting V0 subunit a4)
- PLCL1 (phospholipase C like 1 (inactive))
- SCNN1G (sodium channel epithelial 1 subunit gamma)
- HSD11B2 (hydroxysteroid 11-beta dehydrogenase 2)
- GPAT3 (glycerol-3-phosphate acyltransferase 3)
- PPARGC1A (PPARG coactivator 1 alpha)
- SIM1 (SIM bHLH transcription factor 1)
- SLC16A7 (solute carrier family 16 member 7)
- RANBP3L (RAN binding protein 3 like)
- THSD7A (thrombospondin type 1 domain containing 7A)
- FXYD4 (FXYD domain containing ion transport regulator 4)
- FXYD2 (FXYD domain containing ion transport regulator 2)
- CYFIP2 (cytoplasmic FMR1 interacting protein 2)
- NDUFS1 (NADH:ubiquinone oxidoreductase core subunit S1)
- AIF1L (allograft inflammatory factor 1 like)
- MTMR10 (myotubularin related protein 10)
- EGF (epidermal growth factor)
- CGNL1 (cingulin like 1)
- GRAMD1C (GRAM domain containing 1C)
- HADHB (hydroxyacyl-CoA dehydrogenase trifunctional multienzyme complex subunit beta)
- ATP6V1A (ATPase H+ transporting V1 subunit A)
- NPHS2 (NPHS2 stomatin family member, podocin)
- TSPAN33 (tetraspanin 33)
- AFG1L (AFG1 like ATPase)
- PRKN (parkin RBR E3 ubiquitin protein ligase)
- ACOT11 (acyl-CoA thioesterase 11)
- CCDC178 (coiled-coil domain containing 178)
- CLCNKA (chloride voltage-gated channel Ka)
- DEFB1 (defensin beta 1)
- RRAGD (Ras related GTP binding D)
- ESRRG (estrogen related receptor gamma)
- PLEKHB2 (pleckstrin homology domain containing B2)
- MECOM (MDS1 and EVI1 complex locus)
- ATP5F1A (ATP synthase F1 subunit alpha)
- CLCN5 (Cl-/H+ antiporter 5)
- SUCLG1 (succinate-CoA ligase GDP/ADP-forming subunit alpha)
- ATP1B1 (ATPase Na+/K+ transporting subunit beta 1)
- TMEM101 (transmembrane protein 101)
- ADGRF3 (adhesion G protein-coupled receptor F3)
- FXYD6-FXYD2 (FXYD6-FXYD2 readthrough)
- CDKL1 (cyclin dependent kinase like 1)
- SLC22A8 (solute carrier family 22 member 8)
- CDH16 (cadherin 16)
- PTGER3 (prostaglandin E receptor 3)
- SLC60A1 (solute carrier family 60 member 1)
- USP2 (ubiquitin specific peptidase 2)
- ELP3 (elongator acetyltransferase complex subunit 3)
- FGF9 (fibroblast growth factor 9)
- CYS1 (cystin 1)
- AXDND1 (axonemal dynein light chain domain containing 1)
- SLC4A9 (solute carrier family 4 member 9)
- TMEM72 (transmembrane protein 72)
- SLC12A3 (solute carrier family 12 member 3)
- TMEM52B (transmembrane protein 52B)
- DUSP9 (dual specificity phosphatase 9)
- GABARAPL1 (GABA type A receptor associated protein like 1)
